CXCL16
Homo sapiens, miEAA, miRTarBase mature

microRNAs (24):
- hsa-miR-335-5p
- hsa-miR-4537
- hsa-miR-6499-3p
- hsa-miR-6731-5p
- hsa-miR-6751-5p
- hsa-miR-744-5p
- hsa-miR-7110-5p
- hsa-miR-6835-5p
- hsa-miR-3192-5p
- hsa-miR-6842-5p
- hsa-miR-5694
- hsa-miR-30c-2-3p
- hsa-miR-7851-3p
- hsa-miR-6878-5p
- hsa-miR-30c-1-3p
- hsa-miR-8085
- hsa-miR-92a-3p
- hsa-miR-6752-5p
- hsa-miR-490-3p
- hsa-miR-6788-5p
- hsa-miR-6870-5p
- hsa-miR-6803-5p
- hsa-miR-455-3p
- hsa-miR-6516-5p
